Organism: Rattus norvegicus
Source: Rat Genome Database disease ontology annotations
Evidence codes: ISO sequence orthology

Genes annotated directly (2):
- Alms1 (ALMS1, centrosome and basal body associated protein): ISO from ClinVar
- Abca4 (ATP binding cassette subfamily A member 4): ISO from ClinVar PMID:10958761

Further genes annotated to more specific terms (5):
- Best1 (bestrophin 1)
- Cngb3 (cyclic nucleotide gated channel subunit beta 3)
- Elac2 (elaC ribonuclease Z 2)
- Prom1 (prominin 1)
- Prph2 (peripherin 2)

Disease: Retinal Dystrophy, Early Onset Severe
Identifier: DOID:9008818
Parent terms: is a fundus dystrophy; is a Hereditary Eye Diseases
Child terms with annotated genes: Stargardt disease 1 (6)
